GO term: D-aspartate import across plasma membrane
Species: Homo sapiens
Database: Gene Ontology annotations
Description: The directed import of D-aspartate from the extracellular region across the plasma membrane and into the cytosol.
Identifier: GO:0070779
Synonyms: D-aspartate import into cell; D-aspartate uptake
Parent terms: is a D-aspartate transmembrane transport; is a amino acid import across plasma membrane
Aspect: biological process
Evidence codes: IBA biological aspect of ancestor; IDA direct assay; IEA electronic annotation; IMP mutant phenotype

Genes annotated directly (4):
- SLC1A3 (solute carrier family 1 member 3): involved in, IMP PMID:28032905; IDA PMID:7521911; IMP PMID:8123008; IBA; 1 more
- SLC1A2 (solute carrier family 1 member 2): involved in, IDA PMID:7521911
- NTSR1 (neurotensin receptor 1): involved in, IEA
- SLC1A1 (solute carrier family 1 member 1): involved in, IDA PMID:7521911; IMP PMID:8857541
